Organism: Homo sapiens
Source: miEAA, GO Annotations indirect mature

microRNAs (1):
- hsa-miR-218-5p

microRNA set: thiamine diphosphate metabolic process (GO:0042357)
